GO term: regulation of cytokinesis
Species: Mus musculus
Database: Gene Ontology annotations
Description: Any process that modulates the frequency, rate or extent of the division of the cytoplasm of a cell and its separation into two daughter cells.
Identifier: GO:0032465
Synonyms: regulation of cell cycle cytokinesis
Parent terms: is a regulation of cell cycle process; is a regulation of cell division
Regulates: regulates cytokinesis
Child terms with annotated genes: negative regulation of cytokinesis (7); positive regulation of cytokinesis (47); regulation of mitotic cytokinesis (15)
Aspect: biological process
Evidence codes: IBA biological aspect of ancestor; IEA electronic annotation; IMP mutant phenotype; ISO sequence orthology; ISS sequence or structural similarity

Genes annotated directly (12):
- Aurka (aurora kinase A): involved in, IBA
- Aurkb (aurora kinase B): involved in, IBA
- Aurkc (aurora kinase C): involved in, IBA
- Birc6 (baculoviral IAP repeat-containing 6): involved in, IEA; ISS; ISO
- Brca2 (breast cancer 2, early onset): acts upstream of or within, IMP (regulates cytokinesis) PMID:15375219
- Entr1 (endosome associated trafficking regulator 1): involved in, IBA; IEA; ISO
- Git1 (GIT ArfGAP 1): involved in, ISO
- Kif13a (kinesin family member 13A): involved in, ISS; ISO
- Pin1 (peptidyl-prolyl cis/trans isomerase, NIMA-interacting 1): acts upstream of or within, IMP (regulates cytokinesis) PMID:19638580; ISO | involved in, IEA
- Plk3 (polo like kinase 3): involved in, ISO
- Prc1 (protein regulator of cytokinesis 1): involved in, ISS; ISO
- Prpf40a (pre-mRNA processing factor 40A): involved in, ISO

Genes annotated directly: involved in, IEA; ISO (13):
Bbs4 Calm1 Calm2 Calm3 Ccp110 Cetn2 Fsd1 Osgin1 Pik3r4 Plk1 Rab11a Sh3glb1 Uvrag

Genes annotated directly: involved in, ISS; IEA; ISO (11):
- Becn1 (beclin 1, autophagy related)
- Atxn10 (ataxin 10)
- Ahctf1 (AT hook containing transcription factor 1)
- Klhl21 (kelch-like 21)
- Myo19 (myosin XIX)
- Setd2 (SET domain containing 2)
- Pdxp (pyridoxal (pyridoxine, vitamin B6) phosphatase)
- Bcl2l1 (BCL2-like 1)
- Pik3c3 (phosphatidylinositol 3-kinase catalytic subunit type 3)
- Ccdc66 (coiled-coil domain containing 66)
- Kif20a (kinesin family member 20A)

Genes annotated directly: involved in, ISS; IBA; IEA; ISO (5):
Klhl13, Klhl9, Rab11fip3, Rab11fip4, Zfyve26

Further genes annotated to more specific terms (52):
Mrgprb1, Tas1r2, Birc5, Cdc42, Kif3b, Sstr5, Ankrd53, Rxfp3, Cspp1, Cdca8, Exoc7, Drd2, Tex14, Chmp4c, Vps4a, Cit, Cdc25b, Svil, Tas2r124, Tas2r102, Nup62, Pkp4, Gipc1, Kif23, Wnk1,
Incenp, Igf1r, Cdc14a, Pkn2, Rhoa, Map9, Drd3, Kif20b, Arf6, Prkce, Zfyve19, Cdc14b, Cdc6, Cul3, Spast, Poldip2, E2f8, Map10, Racgap1, E2f7, Mrgprb2, Ect2, Tas2r121, Cxcr5, Cenpv,
Kif14, Chmp3
